Heart Murmurs
Rattus norvegicus, Rat Genome Database disease ontology annotations

Heart sounds caused by vibrations resulting from the flow of blood through the heart. Heart murmurs can be examined by HEART AUSCULTATION, and analyzed by their intensity (6 grades), duration, timing (systolic, diastolic, or continuous), location, transmission, and quality (musical, vibratory, blowing, etc).

Identifier: DOID:9002134
Synonyms: Cardiac Murmur; Cardiac Murmurs; Diastolic Murmur; Diastolic Murmurs; Heart Murmur; Innocent Murmur
Parent terms: is a Signs and Symptoms
Evidence codes: ISO sequence orthology

Genes annotated directly (37):
- Adnp (activity-dependent neuroprotector homeobox): ISO from ClinVar PMID:24531329
- Asxl3 (ASXL transcriptional regulator 3): ISO from ClinVar PMID:25741868
- Bub1b (BUB1 mitotic checkpoint serine/threonine kinase B): ISO from ClinVar PMID:25741868
- Chd7 (chromodomain helicase DNA binding protein 7): ISO from ClinVar PMID:25741868
- Dnm1 (dynamin 1): ISO from ClinVar PMID:17636067
- Epg5 (ectopic P-granules 5 autophagy tethering factor): ISO from ClinVar PMID:25741868
- F11 (coagulation factor XI): ISO from ClinVar PMID:15026311
- Fat4 (FAT atypical cadherin 4): ISO from ClinVar PMID:25741868
- Fbn2 (fibrillin 2): ISO from ClinVar PMID:28492532
- Fgd1 (FYVE, RhoGEF and PH domain containing 1): ISO from ClinVar PMID:11093277
- Gabbr2 (gamma-aminobutyric acid type B receptor subunit 2): ISO from ClinVar PMID:28492532
- Gbe1 (1,4-alpha-glucan branching enzyme 1): ISO from ClinVar PMID:25741868
- Hibch (3-hydroxyisobutyryl-CoA hydrolase): ISO from ClinVar PMID:17160907
- Ift54 (intraflagellar transport 54): ISO from ClinVar PMID:25741868
- Kcnq1 (potassium voltage-gated channel subfamily Q member 1): ISO from ClinVar PMID:12205790
- Kmt2a (lysine methyltransferase 2A): ISO from ClinVar PMID:25741868
- Kras (KRAS proto-oncogene, GTPase): ISO from ClinVar PMID:26854235
- Lmna (lamin A/C): ISO from ClinVar PMID:10080180
- Lrba (LPS responsive beige-like anchor protein): ISO from ClinVar PMID:25741868
- Mapk8ip3 (mitogen-activated protein kinase 8 interacting protein 3): ISO from ClinVar PMID:25741868
- Med13l (mediator complex subunit 13L): ISO from ClinVar PMID:25741868
- Pgm1 (phosphoglucomutase 1): ISO from ClinVar PMID:19625727
- Pla2g6 (phospholipase A2 group VI): ISO from ClinVar PMID:18414213
- Polg (DNA polymerase gamma, catalytic subunit): ISO from ClinVar PMID:26467025
- Polr3b (RNA polymerase III subunit B): ISO from ClinVar PMID:22036172
- Ptpn11 (protein tyrosine phosphatase, non-receptor type 11): ISO from ClinVar PMID:11704759
- Pyroxd1 (pyridine nucleotide-disulphide oxidoreductase domain 1): ISO from ClinVar PMID:25741868
- Sacs (sacsin molecular chaperone): ISO from ClinVar PMID:18465152
- Setd5 (SET domain containing 5): ISO from ClinVar PMID:24680889
- Sucla2 (succinate-CoA ligase ADP-forming subunit beta): ISO from ClinVar PMID:28492532
- Surf1 (SURF1, cytochrome c oxidase assembly factor): ISO from ClinVar PMID:28492532
- Syn1 (synapsin I): ISO from ClinVar PMID:15071120
- Tp63 (tumor protein p63): ISO from ClinVar PMID:10535733
- Trpm4 (transient receptor potential cation channel, subfamily M, member 4): ISO from ClinVar PMID:21887725
- Trps1 (transcriptional repressor GATA binding 1): ISO from ClinVar PMID:11112658
- Ush2a (usherin): ISO from ClinVar PMID:25741868
- Wdr35 (WD repeat domain 35): ISO from ClinVar PMID:25741868

Genes annotated directly: ISO from ClinVar (19):
- Cbl (Cbl proto-oncogene)
- Crebbp (CREB binding lysine acetyltransferase)
- Ddx3x (DEAD-box helicase 3, X-linked)
- Dyrk1a (dual specificity tyrosine phosphorylation regulated kinase 1A)
- Eftud2 (elongation factor Tu GTP binding domain containing 2)
- Ep300 (EP300 lysine acetyltransferase)
- Flna (filamin A)
- Grin2b (glutamate ionotropic receptor NMDA type subunit 2B)
- Kdm5b (lysine demethylase 5B)
- Mbd5 (methyl-CpG binding domain protein 5)
- Mycn (MYCN proto-oncogene, bHLH transcription factor)
- Nexmif (neurite extension and migration factor)
- Pcnx2 (pecanex 2)
- Rac1 (Rac family small GTPase 1)
- Reln (reelin)
- Stag2 (STAG2 cohesin complex component)
- Taf1 (TATA-box binding protein associated factor 1)
- Tcf20 (transcription factor 20)
- Trio (trio Rho guanine nucleotide exchange factor)
